# Aniridia

Organism: Homo sapiens
Source: Enrichr library Jensen DISEASES
Set type: genes associated with a disease
Resource: http://diseases.jensenlab.org/

Genes (24):
- MPPED2 (metallophosphoesterase domain containing 2)
- VSX2 (visual system homeobox 2)
- PHF21A (PHD finger protein 21A)
- CAT (catalase)
- FSHB (follicle stimulating hormone subunit beta)
- MPPED1 (metallophosphoesterase domain containing 1)
- WT1 (WT1 transcription factor)
- FOXE3 (forkhead box E3)
- PAX6 (paired box 6)
- FOXC1 (forkhead box C1)
- CYP1B1 (cytochrome P450 family 1 subfamily B member 1)
- DNAJC24 (DnaJ heat shock protein family (Hsp40) member C24)
- KRT3 (keratin 3)
- LUZP2 (leucine zipper protein 2)
- PITX2 (paired like homeodomain 2)
- DCDC1 (doublecortin domain containing 1)
- PTER (phosphotriesterase related)
- OPTN (optineurin)
- IMMP1L (inner mitochondrial membrane peptidase subunit 1)
- IGF2 (insulin like growth factor 2)
- PRRG4 (proline rich and Gla domain 4)
- HDAC9 (histone deacetylase 9)
- SLC38A8 (solute carrier family 38 member 8)
- ELP4 (elongator acetyltransferase complex subunit 4)
